Organism: Caenorhabditis elegans
Source: TFLink, small-scale evidence

Targets (2):
- vit-2 (Vitellogenin-2): inferred by curator [ORegAnno]; PMID 9927589, 26578589
- ref-1 (Regulator of fusion ref-1): inferred by curator [ORegAnno]; PMID 15935777, 26578589

Transcription factor: mab-3 (Protein male abnormal 3)
